Organism: Homo sapiens
Source: Gene Ontology annotations
Aspect: biological process
Evidence codes: IDA direct assay; TAS traceable author statement

Genes annotated directly (2):
- UGT1A4 (UDP glucuronosyltransferase family 1 member A4): involved in, TAS
- UGT1A1 (UDP glucuronosyltransferase family 1 member A1): involved in, TAS PMID:1339448; IDA (part of heme catabolic process) PMID:18004206; TAS

GO term: bilirubin conjugation
The chemical reactions and pathways resulting in the formation of bilirubin monoglucuronide or bilirubin diglucuronide, water-soluble derivatives of bilirubin.
Identifier: GO:0006789
Parent terms: is a porphyrin-containing compound catabolic process
